# hindgut diverticulum vascular element

Organism: Mus musculus
Source: Alliance of Genome Resources curated wild-type expression
Aspect: anatomical structure

Genes expressed here (1):
- Sgk1 (serum/glucocorticoid regulated kinase 1): (TS15, RNA in situ) PMID:14613977; (TS14, RNA in situ) PMID:14613977

Identifier: EMAPA:16568
Parent terms: is a alimentary system vascular element; part of hindgut diverticulum
